Organism: Homo sapiens
Source: miEAA, miRTarBase mature

microRNAs (6):
- hsa-miR-34c-3p
- hsa-miR-449a
- hsa-miR-193b-3p
- hsa-miR-218-5p
- hsa-miR-452-5p
- hsa-miR-34a-5p

microRNA set: LEF1
